Compounds and their targets, Probes & Drugs
Organism: Homo sapiens

PD234060: GAA (biochemical pActivity 4.8)
PD228830: GAA (biochemical pActivity 4.8); ALDH1A1 (biochemical pActivity 4.4)
IMINOSTILBENE: GAA (biochemical pActivity 4.8); MAPT (biochemical pActivity 4.7); RORC (biochemical pActivity 4.45)
WAY-337275: GAA (biochemical pActivity 4.9)
WAY-306739: GAA (biochemical pActivity 4.9)
PD227549: GAA (biochemical pActivity 4.9)
PD228103: GAA (biochemical pActivity 4.9)
WAY-307163: GAA (biochemical pActivity 4.9); FTL (biochemical pActivity 4.4); NPSR1 (biochemical pActivity 4.9)
PD228060: GAA (biochemical pActivity 4.9); RAB9A (biochemical pActivity 5.85); NPC1 (biochemical pActivity 5.55)
(-)-uniflorine A: GAA (biochemical pActivity 4.92); SIS (biochemical pActivity 5.51)
WAY-333306: GAA (biochemical pActivity 4.95)
WAY-381583: GAA (biochemical pActivity 4.95)
WAY-326766: GAA (biochemical pActivity 4.95)
PD148295: GAA (biochemical pActivity 4.95)
WAY-640015: GAA (biochemical pActivity 4.95); MAPT (biochemical pActivity 4.95); POLB (biochemical pActivity 4.2)
A 35043: GAA (biochemical pActivity 4.95); RORC (biochemical pActivity 5.62)
PD228293: GAA (biochemical pActivity 4.95); SMN1 (biochemical pActivity 6.45); MAPT (biochemical pActivity 5.0)
PD231969: GAA (biochemical pActivity 4.95); TP53 (biochemical pActivity 4.95)
PD231123: GAA (biochemical pActivity 5.0); ALDH1A1 (biochemical pActivity 4.65)
PD227325: GAA (biochemical pActivity 5.0); CYP2C19 (biochemical pActivity 5.55)
PD231918: GAA (biochemical pActivity 5.1); HTT (biochemical pActivity 6.25)
WAY-383566: GAA (biochemical pActivity 5.15)
PD231979: GAA (biochemical pActivity 5.15)
PD226665: GAA (biochemical pActivity 5.15); CYP1A2 (biochemical pActivity 6.0)
PD227349: GAA (biochemical pActivity 5.2); IMPA1 (biochemical pActivity 7.3)
WAY-645933: GAA (biochemical pActivity 5.25); ALDH1A1 (biochemical pActivity 4.65); TGR (biochemical pActivity 5.4)
PD228720: GAA (biochemical pActivity 5.25); MAPK1 (biochemical pActivity 5.4); FTL (biochemical pActivity 4.6)
PD227676: GAA (biochemical pActivity 5.25); MAPT (biochemical pActivity 4.95); NS1 (biochemical pActivity 4.9)
PD229280: GAA (biochemical pActivity 5.25); POLB (biochemical pActivity 4.58); CASP6 (biochemical pActivity 4.7)
WAY-334045: GAA (biochemical pActivity 5.3)
PD226199: GAA (biochemical pActivity 5.3)
PICOBENZIDE: GAA (biochemical pActivity 5.3); LEF (biochemical pActivity 5.3)
CL-17390: GAA (biochemical pActivity 5.32)
UNIFLORINE B: GAA (biochemical pActivity 5.4); SIS (biochemical pActivity 5.75)
PD232691: GAA (biochemical pActivity 5.4); TP53 (biochemical pActivity 5.03); TGR (biochemical pActivity 5.25)
ML247: GAA (biochemical pActivity 5.42)
WAY-380533: GAA (biochemical pActivity 5.45)
PD227630: GAA (biochemical pActivity 5.45)
PD229421: GAA (biochemical pActivity 5.45); ALDH1A1 (biochemical pActivity 4.4); AMPC (biochemical pActivity 4.3)
PD245480: GAA (biochemical pActivity 5.45); AMPC (biochemical pActivity 5.1)
